# DNA replication initiation

Organism: Canis lupus familiaris
Source: Gene Ontology annotations
Aspect: biological process
Evidence codes: IBA biological aspect of ancestor; IEA electronic annotation

The process in which DNA-dependent DNA replication is started; it begins when specific sequences, known as origins of replication, are recognized and bound by the origin recognition complex, followed by DNA unwinding.

Genes annotated directly (3):
- GINS3 (GINS complex subunit 3): involved in, IBA
- CDC45 (cell division cycle 45): involved in, IEA; IBA
- MCM7 (minichromosome maintenance complex component 7): involved in, IEA; IBA

Genes annotated directly: involved in, IBA; IEA (6):
NOC3L, ORC1, ORC3, ORC6, PRIM2, TOPBP1

Genes annotated directly: involved in, IEA (11):
- CDC6 (cell division cycle 6)
- MCM2 (minichromosome maintenance complex component 2)
- MCM3 (minichromosome maintenance complex component 3)
- MCM4 (minichromosome maintenance complex component 4)
- MCM5 (minichromosome maintenance complex component 5)
- MCM6 (minichromosome maintenance complex component 6)
- ORC4 (origin recognition complex subunit 4)
- ORC5 (origin recognition complex subunit 5)
- POLA1 (DNA polymerase alpha 1, catalytic subunit)
- POLA2 (DNA polymerase alpha 2, accessory subunit)
- PRIM1 (DNA primase subunit 1)

Identifier: GO:0006270
Synonyms: DNA-dependent DNA replication initiation
Parent terms: is a DNA metabolic process; part of DNA-templated DNA replication
Child terms with annotated genes: cell cycle DNA replication initiation (5)
